Organism: Homo sapiens
Source: DGIdb

Targets (6):
- SCN8A (sodium voltage-gated channel alpha subunit 8): inhibitor; GuideToPharmacology
- SCN2A (sodium voltage-gated channel alpha subunit 2): inhibitor; GuideToPharmacology
- XK (X-linked Kx blood group antigen, Kell and VPS13A binding protein): TTD
- SCN10A (sodium voltage-gated channel alpha subunit 10): inhibitor; GuideToPharmacology
- SCN9A (sodium voltage-gated channel alpha subunit 9): inhibitor; GuideToPharmacology, TTD, TdgClinicalTrial
- SCN5A (sodium voltage-gated channel alpha subunit 5): inhibitor; GuideToPharmacology

Compound: FUNAPIDE
